Organism: Danio rerio
Source: Alliance of Genome Resources disease annotations
Evidence codes: IEA electronic annotation

Associated genes (1):
- tomt (transmembrane O-methyltransferase): implicated via orthology, IEA based on LRTOMT (Hsa), Tomt (Mmu)

Disease: autosomal recessive nonsyndromic deafness 63
An autosomal recessive nonsyndromic deafness that is characterized by prelingual onset with severe to profound, stable hearing loss and has material basis in mutation in the LRTOMT gene on chromosome 11q13.
Identifier: DOID:0110515
Synonyms: autosomal recessive deafness 63; AUTOSOMAL RECESSIVE NONSYNDROMIC HEARING LOSS 63; DFNB63; LRTOMT-RELATED CONDITION; LRTOMT-RELATED DISORDERS
Parent terms: is a autosomal recessive nonsyndromic deafness
